# SHORT syndrome

Organism: Homo sapiens
Source: Alliance of Genome Resources disease annotations
Evidence codes: IAGP association of genotype and phenotype; IEA electronic annotation

A syndrome of multiple anomalies whose name stands for short stature, hyperextensibility of joints, ocular depression, Rieger anomaly and teething delay which, along with mild intrauterine growth restriction, partial lipodystrophy, delayed bone age, hernias and progeroid appearance, that has material basis in heterozygous mutation in the PIK3R1 gene on chromosome 5q13.

Associated genes (1):
- PIK3R1 (phosphoinositide-3-kinase regulatory subunit 1): implicated via orthology, IEA based on Pik3r1 (Mmu) | implicated, IAGP

Identifier: DOID:0111454
Synonyms: Aarskog-Ose-Pande syndrome; lipodystrophy-Rieger anomaly-diabetes syndrome; partial lipodystrophy with Rieger anomaly and short stature; Rieger anomaly-partial lipodystrophy syndrome; short stature, hyperextensibility, hernia, ocular depression, rieger anomaly, and teething delay
Parent terms: is a autosomal dominant disease; is a hypercalcemia; is a nephrocalcinosis; is a syndrome; is a Growth Disorders
